ABC-type heme transporter activity
Arabidopsis thaliana, Gene Ontology annotations

Catalysis of the reaction: ATP + H2O + heme(in) = ADP + phosphate + heme(out).

Identifier: GO:0015439
Synonyms: ATP-dependent heme transmembrane transporter activity; haem-transporting ATPase activity; heme-transporting ATPase activity
Parent terms: is a heme transmembrane transporter activity; is a ABC-type transporter activity
Aspect: molecular function
Evidence codes: IEA electronic annotation

Genes annotated directly (1):
- ABCI1 (non-intrinsic ABC protein 10): enables, IEA
